# Cataract-growth hormone deficiency-sensory neuropathy-sensorineural hearing loss-skeletal dysplasia syndrome

Organism: Homo sapiens
Source: Orphanet rare diseases and associated genes

A rare mitochondrial disease characterized by a highly variable phenotypic spectrum comprising delayed motor development, peripheral neuropathy, cataract, short stature due to growth hormone deficiency, nystagmus, sensorineural hearing loss, dysmorphic facial features, and skeletal abnormalities consistent with spondyloepimetaphyseal dysplasia. Hyperextensible joints, achalasia, and telangiectasia have also been described. Cognition is normal. Atrophy of the pituitary gland has been observed in brain imaging.

Associated genes (1):
- IARS2 (isoleucyl-tRNA synthetase 2, mitochondrial): disease-causing germline mutation(s) (loss of function), PMID:25130867

Identifier: ORPHA:436174
Parent terms: is a Spondyloepiphyseal dysplasia and spondyloepimetaphyseal dysplasia; is a Rare syndromic genetic deafness; is a Mitochondrial disorder due to a defect in mitochondrial protein synthesis; is a Neurometabolic disease; is a Rare hereditary metabolic disease with peripheral neuropathy; is a Syndromic genetic cataract; is a Genetic endocrine growth disease; is a Syndromic cataract; is a Rare endocrine growth disease
